Gene set: TG(18:0/20:2n6/20:4(5Z,8Z,11Z,14Z))
Species: Homo sapiens
Database: Harmonizome dataset HMDB Metabolites of Enzymes
Link: http://www.hmdb.ca/metabolites/HMDB45143
Set type: metabolite
Association: protein-metabolite associations by manual literature curation
Measurement: association by literature curation

Genes (34):
CEL LIPF LPL PNPLA3 CETP LIPE CES1 P4HB LIPC MTTP CPT1A SLC27A1 MOGAT3 APOA5 APOB APOA4 PNLIPRP1 PNLIP MOGAT2 PNLIPRP2 APOA1 MOGAT1 LIPA APOE CPT2
PLB1 MGLL CPT1B LIPG CD36 DGAT2 APOC3 PNPLA4 DGAT1
